Organism: Canis lupus familiaris
Source: Gene Ontology annotations
Aspect: biological process
Evidence codes: IBA biological aspect of ancestor; IEA electronic annotation; ISS sequence or structural similarity

Genes annotated directly (3):
- SLC7A11 (solute carrier family 7 member 11): involved in, IEA
- SLC45A2 (solute carrier family 45 member 2): involved in, IEA
- CLN3 (CLN3 lysosomal/endosomal transmembrane protein, battenin): involved in, IBA; IEA; ISS

GO term: lysosomal lumen pH elevation
Any process that increases the pH of the lysosomal lumen, corresponding to a decrease in hydrogen ion concentration.
Identifier: GO:0035752
Synonyms: lysosome pH elevation
Parent terms: is a intracellular pH elevation
